GO term: inner mitochondrial membrane organization
Species: Homo sapiens
Database: Gene Ontology annotations
Description: A process that is carried out at the cellular level which results in the assembly, arrangement of constituent parts, or disassembly of the mitochondrial inner membrane.
Identifier: GO:0007007
Synonyms: inner mitochondrial membrane organisation; mitochondrial inner membrane organization
Parent terms: is a mitochondrial membrane organization
Child terms with annotated genes: protein insertion into mitochondrial inner membrane from matrix (5); cristae formation (14); protein insertion into mitochondrial inner membrane (12); mitochondrial inner membrane fusion (4)
Aspect: biological process
Evidence codes: IBA biological aspect of ancestor; IC inferred by curator; IDA direct assay; IEA electronic annotation; IMP mutant phenotype

Genes annotated directly (21):
- APOO (apolipoprotein O): involved in, IC PMID:26477565
- APOOL (apolipoprotein O like): involved in, IC PMID:26477565
- CHCHD10 (coiled-coil-helix-coiled-coil-helix domain containing 10): involved in, IMP PMID:24934289; IMP PMID:26666268; IMP PMID:30092269
- CHCHD3 (coiled-coil-helix-coiled-coil-helix domain containing 3): involved in, IMP PMID:21081504; IC PMID:26477565; IBA
- CHCHD6 (coiled-coil-helix-coiled-coil-helix domain containing 6): involved in, IC PMID:26477565
- CIBAR1 (CBY1 interacting BAR domain containing 1): involved in, IMP PMID:30404948
- DNAJC11 (DnaJ heat shock protein family (Hsp40) member C11): involved in, IC PMID:26477565
- GHITM (growth hormone inducible transmembrane protein): involved in, IMP PMID:18417609; IMP PMID:32977469; IMP PMID:36321428; IBA; 1 more
- HSPA9 (heat shock protein family A (Hsp70) member 9): involved in, IC PMID:26477565
- IMMT (inner membrane mitochondrial protein): involved in, IC PMID:26477565
- LETM1 (leucine zipper and EF-hand containing transmembrane protein 1): involved in, IMP PMID:32139798
- MICOS10 (mitochondrial contact site and cristae organizing system subunit 10): involved in, IC PMID:26477565
- MICOS13 (mitochondrial contact site and cristae organizing system subunit 13): involved in, IC PMID:26477565
- MTX1 (metaxin 1): involved in, IC PMID:26477565
- MTX2 (metaxin 2): involved in, IC PMID:26477565
- MTX3 (metaxin 3): involved in, IC PMID:26477565
- OPA1 (OPA1 mitochondrial dynamin like GTPase): involved in, IDA PMID:12509422; IEA
- SAMM50 (SAMM50 sorting and assembly machinery component): involved in, IC PMID:26477565
- STARD7 (StAR related lipid transfer domain containing 7): involved in, IDA PMID:29301859
- TAFAZZIN (tafazzin, phospholipid-lysophospholipid transacylase): involved in, IBA
- TMEM11 (transmembrane protein 11): involved in, IBA

Further genes annotated to more specific terms (22):
TIMM10B, TIMM29, ROMO1, TIMM8A, TIMM13, UQCC3, MIMS1, TMEM126A, AGK, OMA1, COX18, TIMM9, SLC25A46, TIMM10, OXA1L, TIMM22, TOMM70, NDUFA13, BCS1L, MAIP1, TIMM8B, YME1L1
